Organism: Danio rerio
Source: Alliance of Genome Resources disease annotations
Evidence codes: IEA electronic annotation

Associated genes (1):
- atp1a2a (ATPase Na+/K+ transporting subunit alpha 2a): implicated via orthology, IEA based on ATP1A2 (Hsa)

Disease: developmental and epileptic encephalopathy 98
A developmental and epileptic encephalopathy characterized by onset of seizures in the first decade associated with variable global developmental delay that has material basis in heterozygous mutation in the ATP1A2 gene on chromosome 1q23.
Identifier: DOID:0070384
Synonyms: DEE98; early infantile epileptic encephalopathy 98
Parent terms: is a autosomal dominant disease; is a developmental and epileptic encephalopathy
